# didecyldimethylammonium

Organism: Homo sapiens
Source: Harmonizome dataset CTD Gene-Chemical Interactions
Set type: chemical
Association: gene-chemical associations by manual literature curation
Measurement: association by literature curation

Genes (7):
CCL2, CCL3, CCL4, CCL5, IL6, KCNH2, VIM

Link: http://ctdbase.org/detail.go?type=chem&acc=C027118
